Disease: Dysferlinopathy
Species: Rattus norvegicus
Database: Rat Genome Database disease ontology annotations
Identifier: DOID:9004518
Parent terms: is a limb-girdle muscular dystrophy
Evidence codes: ISO sequence orthology

Genes annotated directly (1):
- Dysf (dysferlin): ISO from ClinVar PMID:10766988
